# nicotinamide nucleotide metabolic process

Organism: Pseudomonas aeruginosa PAO1
Source: Gene Ontology annotations
Aspect: biological process
Evidence codes: IEA electronic annotation

The chemical reactions and pathways involving nicotinamide nucleotides, any nucleotide that contains combined nicotinamide.

Genes annotated directly (1):
- PA4949 (hypothetical protein): involved in, IEA

Further genes annotated to more specific terms (35):
eno, fda, gap, glk, kynU, nadA, nadB, nadC, nadD, nadE, PA1572, PA1823, PA3088, PA3505, PA4149, PA4917, PA5439, pgi, pgk, pgl, pgm, pncB1, pncB2, pntAA, pntB,
ppgL, pykA, pykF, rpe, rpiA, sth, tal, tktA, tpiA, zwf

Identifier: GO:0046496
Synonyms: nicotinamide nucleotide metabolism
Parent terms: is a nucleotide metabolic process; is a pyridine-containing compound metabolic process
Child terms with annotated genes: glycolytic process (10); NADP+ metabolic process (15); nicotinamide nucleotide biosynthetic process (13); NAD+ metabolic process (14)
